Bardet-Biedl syndrome 19
Mus musculus, Alliance of Genome Resources disease annotations

A Bardet-Biedl syndrome that has material basis in homozygous mutation in the IFT27 gene on chromosome 22q12.

Identifier: DOID:0110141
Synonyms: BBS19; IFT27-RELATED CONDITION; IFT27-RELATED DISORDERS
Parent terms: is a Bardet-Biedl syndrome
Evidence codes: IEA electronic annotation

Associated genes (1):
- Ift27 (intraflagellar transport 27): implicated via orthology, IEA based on IFT27 (Hsa)
